PCMTD2
Homo sapiens, Harmonizome dataset Pathway Commons Protein-Protein Interactions

protein-L-isoaspartate (D-aspartate) O-methyltransferase domain containing 2.  (NCBI Entrez Gene Database, 55251)

Link: http://www.ncbi.nlm.nih.gov/gene/55251
Set type: interacting protein
Association: protein-protein associations from low-throughput or high-throughput protein-protein interaction data
Measurement: association by data aggregation

Genes (124):
- TCF20 (transcription factor 20)
- HSD17B4 (hydroxysteroid 17-beta dehydrogenase 4)
- HNRNPH1 (heterogeneous nuclear ribonucleoprotein H1)
- ZMAT5 (zinc finger matrin-type 5)
- NARF (nuclear prelamin A recognition factor)
- LARS1 (leucyl-tRNA synthetase 1)
- TENT4A (terminal nucleotidyltransferase 4A)
- MAP2 (microtubule associated protein 2)
- CUL5 (cullin 5)
- GSK3B (glycogen synthase kinase 3 beta)
- OGT (O-linked N-acetylglucosamine (GlcNAc) transferase)
- PUF60 (poly(U) binding splicing factor 60)
- CCDC77 (coiled-coil domain containing 77)
- FYTTD1 (forty-two-three domain containing 1)
- PTBP2 (polypyrimidine tract binding protein 2)
- CAMSAP3 (calmodulin regulated spectrin associated protein family member 3)
- SF3B1 (splicing factor 3b subunit 1)
- DYNLL2 (dynein light chain LC8-type 2)
- CROCC (ciliary rootlet coiled-coil, rootletin)
- SUPT16H (SPT16 homolog, facilitates chromatin remodeling subunit)
- HERC1 (HECT and RLD domain containing E3 ubiquitin protein ligase family member 1)
- ADGRV1 (adhesion G protein-coupled receptor V1)
- ARHGEF17 (Rho guanine nucleotide exchange factor 17)
- CELF2 (CUGBP Elav-like family member 2)
- KLHL40 (kelch like family member 40)
- SRRM1 (serine and arginine repetitive matrix 1)
- EIF4G2 (eukaryotic translation initiation factor 4 gamma 2)
- PDCD7 (programmed cell death 7)
- BACH1 (BTB domain and CNC homolog 1)
- CLASP2 (cytoplasmic linker associated protein 2)
- AXIN1 (axin 1)
- NRF1 (nuclear respiratory factor 1)
- DIAPH3 (diaphanous related formin 3)
- ELOC (elongin C)
- ATP13A2 (ATPase cation transporting 13A2)
- PHF5A (PHD finger protein 5A)
- XPC (XPC complex subunit, DNA damage recognition and repair factor)
- SF3B2 (splicing factor 3b subunit 2)
- CSNK1E (casein kinase 1 epsilon)
- RRP36 (ribosomal RNA processing 36)
- IQGAP3 (IQ motif containing GTPase activating protein 3)
- TMEM33 (transmembrane protein 33)
- CAMSAP2 (calmodulin regulated spectrin associated protein family member 2)
- IQCB1 (IQ motif containing B1)
- SUGP2 (SURP and G-patch domain containing 2)
- XRCC5 (X-ray repair cross complementing 5)
- FAM110B (family with sequence similarity 110 member B)
- PTBP3 (polypyrimidine tract binding protein 3)
- MAGOH (mago homolog, exon junction complex subunit)
- ERI2 (ERI1 exoribonuclease family member 2)
- SNRNP48 (small nuclear ribonucleoprotein U11/U12 subunit 48)
- SETX (senataxin)
- SACK1H (scaffolding CK1 anchoring protein H)
- UPF1 (UPF1 RNA helicase and ATPase)
- ARHGEF2 (Rho/Rac guanine nucleotide exchange factor 2)
- CTNNB1 (catenin beta 1)
- HLTF (helicase like transcription factor)
- BBS9 (Bardet-Biedl syndrome 9)
- STIP1 (stress induced phosphoprotein 1)
- ELAVL1 (ELAV like RNA binding protein 1)
- CELF1 (CUGBP Elav-like family member 1)
- FLII (FLII actin remodeling protein)
- PCM1 (pericentriolar material 1)
- FRG1 (FSHD region gene 1)
- HNRNPF (heterogeneous nuclear ribonucleoprotein F)
- TEX15 (testis expressed 15, meiosis and synapsis associated)
- MATR3 (matrin 3)
- SACS (sacsin molecular chaperone)
- SF3A1 (splicing factor 3a subunit 1)
- MYH2 (myosin heavy chain 2)
- RBM4 (RNA binding motif protein 4)
- LAGE3 (L antigen family member 3)
- PRPF3 (pre-mRNA processing factor 3)
- HSPA1B (heat shock protein family A (Hsp70) member 1B)
- HSP90AA1 (heat shock protein 90 alpha family class A member 1)
- HMMR (hyaluronan mediated motility receptor)
- GRIA4 (glutamate ionotropic receptor AMPA type subunit 4)
- SCN3A (sodium voltage-gated channel alpha subunit 3)
- RALY (RALY heterogeneous nuclear ribonucleoprotein)
- RB1CC1 (RB1 inducible coiled-coil 1)
- OTUD4 (OTU deubiquitinase 4)
- GIPC1 (GIPC PDZ domain containing family member 1)
- CDC14A (cell division cycle 14A)
- MSH6 (mutS homolog 6)
- HIRA (histone cell cycle regulator)
- CCNT1 (cyclin T1)
- H1-4 (H1.4 linker histone, cluster member)
- VIPAS39 (VPS33B interacting protein, apical-basolateral polarity regulator, spe-39 homolog)
- UBC (ubiquitin C)
- AIMP2 (aminoacyl tRNA synthetase complex interacting multifunctional protein 2)
- VPS33B (VPS33B late endosome and lysosome associated)
- TAF15 (TATA-box binding protein associated factor 15)
- PTBP1 (polypyrimidine tract binding protein 1)
- XIRP1 (xin actin binding repeat containing 1)
- HNRNPUL1 (heterogeneous nuclear ribonucleoprotein U like 1)
- CUL2 (cullin 2)
- NOL8 (nucleolar protein 8)
- RNPC3 (RNA binding region (RNP1, RRM) containing 3)
- SACK1D (scaffolding CK1 anchoring protein D)
- YWHAH (tyrosine 3-monooxygenase/tryptophan 5-monooxygenase activation protein eta)
- MYBBP1A (MYB binding protein 1a)
- CDK17 (cyclin dependent kinase 17)
- XRCC6 (X-ray repair cross complementing 6)
- ELOB (elongin B)
- ENKD1 (enkurin domain containing 1)
- RBMS1 (RNA binding motif single stranded interacting protein 1)
- TRIM21 (tripartite motif containing 21)
- PIMREG (PICALM interacting mitotic regulator)
- PLEC (plectin)
- APC (APC regulator of Wnt signaling pathway)
- TMTC2 (transmembrane O-mannosyltransferase targeting cadherins 2)
- UNC45A (unc-45 myosin chaperone A)
- TARDBP (TAR DNA binding protein)
- LRRFIP2 (LRR binding FLII interacting protein 2)
- CDC42EP1 (CDC42 effector protein 1)
- CSNK1D (casein kinase 1 delta)
- CSNK1A1 (casein kinase 1 alpha 1)
- PPIH (peptidylprolyl isomerase H)
- PUM1 (pumilio RNA binding family member 1)
- TRIM33 (tripartite motif containing 33)
- HSPB1 (heat shock protein family B (small) member 1)
- RBM14 (RNA binding motif protein 14)
- CTNNA1 (catenin alpha 1)
- BANF1 (barrier to autointegration nuclear assembly factor 1)
